Organism: Homo sapiens
Source: Gene Ontology annotations
Aspect: biological process
Evidence codes: IEA electronic annotation

Genes annotated directly (1):
- ASCL1 (achaete-scute family bHLH transcription factor 1): involved in, IEA

GO term: cellular response to magnetism
Any process that results in a change in state or activity of a cell (in terms of movement, secretion, enzyme production, gene expression, etc.) as a result of a magnetic stimulus.
Identifier: GO:0071259
Synonyms: cellular response to magnetic stimulus
Parent terms: is a response to magnetism; is a cellular response to abiotic stimulus
